circadian regulation of gene expression (GO:0032922)
Rattus norvegicus, miEAA, GO Annotations indirect mature

microRNAs (9):
- rno-miR-138-5p
- rno-miR-140-5p
- rno-miR-18a-5p
- rno-miR-200a-3p
- rno-miR-27a-3p
- rno-miR-290
- rno-miR-34a-5p
- rno-miR-93-5p
- rno-miR-9a-5p
